Organism: Mus musculus
Source: RegNetwork

Targets (12):
- Nxf3 (nuclear RNA export factor 3)
- Sap18 (Sin3A-associated polypeptide 18)
- Rara (retinoic acid receptor, alpha)
- Nxf1 (nuclear RNA export factor 1)
- Thoc5 (THO complex 5)
- Ddx39b (DEAD box helicase 39b)
- Sap18b (Sin3A-associated polypeptide 18B)
- Epop (elongin BC and polycomb repressive complex 2 associated protein)
- Nxf2 (nuclear RNA export factor 2)
- Foxp3 (forkhead box P3)
- Nxf7 (nuclear RNA export factor 7)
- Rnps1 (RNA binding protein with serine rich domain 1)

Regulator: Alyref (Aly/REF export factor)
